GO term: secretory granule membrane
Species: Homo sapiens
Database: Gene Ontology annotations
Description: The lipid bilayer surrounding a secretory granule.
Identifier: GO:0030667
Parent terms: is a cytoplasmic vesicle membrane; is a bounding membrane of organelle; part of secretory granule
Child terms with annotated genes: acrosomal membrane (37); platelet dense granule membrane (6); platelet alpha granule membrane (17); dense core granule membrane (6); azurophil granule membrane (58); specific granule membrane (91); chromaffin granule membrane (9); zymogen granule membrane (18); tertiary granule membrane (73); lamellar body membrane (4); ficolin-1-rich granule membrane (61)
Aspect: cellular component
Evidence codes: IBA biological aspect of ancestor; IDA direct assay; IEA electronic annotation; ISS sequence or structural similarity; TAS traceable author statement

Genes annotated directly (13):
- CA4 (carbonic anhydrase 4): located in, IDA PMID:17409381
- CD177 (CD177 molecule): located in, IDA PMID:18462208
- CHGB (chromogranin B): is active in, IEA
- DBH (dopamine beta-hydroxylase): is active in, IBA | located in, IDA PMID:7961964; IEA
- ICA1 (islet cell autoantigen 1): is active in, IBA | located in, IDA PMID:12682071
- PAM (peptidylglycine alpha-amidating monooxygenase): located in, ISS
- SLC18A1 (solute carrier family 18 member A1): located in, IDA PMID:16326835
- SLC18A2 (solute carrier family 18 member A2): located in, ISS
- SLC18B1 (solute carrier family 18 member B1): located in, ISS
- SLC30A5 (solute carrier family 30 member 5): located in, IDA PMID:11904301; TAS
- SLC30A8 (solute carrier family 30 member 8): is active in, IEA | located in, IDA PMID:16984975; TAS
- VAMP7 (vesicle associated membrane protein 7): located in, IDA (part of eosinophil) PMID:16677249
- VAMP8 (vesicle associated membrane protein 8): located in, IDA (part of eosinophil) PMID:16677249; TAS

Genes annotated directly: is active in, IBA (7):
SCG3, MOXD2P, ITPR3, ICA1L, ITPR1, MOXD1, ITPR2

Genes annotated directly: located in, TAS (69):
- FRMPD3 (FERM and PDZ domain containing 3)
- IGF2R (insulin like growth factor 2 receptor)
- ORMDL3 (ORMDL sphingolipid biosynthesis regulator 3)
- RAB4B (RAB4B, member RAS oncogene family)
- RHOF (ras homolog family member F, filopodia associated)
- ATAD3B (ATPase family AAA domain containing 3B)
- RAB6A (RAB6A, member RAS oncogene family)
- CLEC4C (C-type lectin domain family 4 member C)
- EXOC3 (exocyst complex component 3)
- SVIP (small VCP interacting protein)
- RAB9B (RAB9B, member RAS oncogene family)
- B4GALT1 (beta-1,4-galactosyltransferase 1)
- P2RX1 (purinergic receptor P2X 1)
- RAB31 (RAB31, member RAS oncogene family)
- LGALS3 (galectin 3)
- CD14 (CD14 molecule)
- RAB5B (RAB5B, member RAS oncogene family)
- SLC2A3 (solute carrier family 2 member 3)
- STING1 (stimulator of interferon response cGAMP interactor 1)
- HLA-B (major histocompatibility complex, class I, B)
- HVCN1 (hydrogen voltage gated channel 1)
- SIRPB1 (signal regulatory protein beta 1)
- SERPINB6 (serpin family B member 6)
- RAB3A (RAB3A, member RAS oncogene family)
- NCKAP1L (NCK associated protein 1 like)
- SIGLEC5 (sialic acid binding Ig like lectin 5)
- SELL (selectin L)
- CD44 (CD44 molecule (IN blood group))
- FCGR3B (Fc gamma receptor IIIb)
- COPB1 (coat protein complex I subunit beta 1)
- TLR2 (toll like receptor 2)
- CD55 (CD55 molecule (Cromer blood group))
- RAB10 (RAB10, member RAS oncogene family)
- RHOA (ras homolog family member A)
- SIGLEC9 (sialic acid binding Ig like lectin 9)
- DYNC1LI1 (dynein cytoplasmic 1 light intermediate chain 1)
- FPR1 (formyl peptide receptor 1)
- CD93 (CD93 molecule)
- CR1 (complement C3b/C4b receptor 1 (Knops blood group))
- RAB18 (RAB18, member RAS oncogene family)
- SERPINB10 (serpin family B member 10)
- PTPRC (protein tyrosine phosphatase receptor type C)
- DNAJC13 (DnaJ heat shock protein family (Hsp40) member C13)
- ADGRE3 (adhesion G protein-coupled receptor E3)
- RAB7A (RAB7A, member RAS oncogene family)
- HLA-C (major histocompatibility complex, class I, C)
- CD58 (CD58 molecule)
- TYROBP (transmembrane immune signaling adaptor TYROBP)
- RHOG (ras homolog family member G)
- ALDH3B1 (aldehyde dehydrogenase 3 family member B1)
- ANPEP (alanyl aminopeptidase, membrane)
- ITGAX (integrin subunit alpha X)
- RAC1 (Rac family small GTPase 1)
- MME (membrane metalloendopeptidase)
- VAMP2 (vesicle associated membrane protein 2)
- PECAM1 (platelet and endothelial cell adhesion molecule 1)
- AP2A2 (adaptor related protein complex 2 subunit alpha 2)
- FCGR2A (Fc gamma receptor IIa)
- DIAPH1 (diaphanous related formin 1)
- PTAFR (platelet activating factor receptor)
- RAB24 (RAB24, member RAS oncogene family)
- DOK3 (docking protein 3)
- ADGRE5 (adhesion G protein-coupled receptor E5)
- TICAM2 (TIR domain containing adaptor molecule 2)
- ATP6V0A1 (ATPase H+ transporting V0 subunit a1)
- C5AR1 (complement C5a receptor 1)
- FABP5 (fatty acid binding protein 5)
- LILRB3 (leukocyte immunoglobulin like receptor B3)
- TMEM179B (transmembrane protein 179B)

Genes annotated directly: located in, IEA (5):
- SYCN (syncollin)
- TCIRG1 (T cell immune regulator 1, ATPase H+ transporting V0 subunit a3)
- ABCA12 (ATP binding cassette subfamily A member 12)
- ITGAL (integrin subunit alpha L)
- CPE (carboxypeptidase E)

Genes annotated directly: located in, TAS; IEA (5):
- ABCA13 (ATP binding cassette subfamily A member 13)
- CXCR1 (C-X-C motif chemokine receptor 1)
- CXCR2 (C-X-C motif chemokine receptor 2)
- IQGAP1 (IQ motif containing GTPase activating protein 1)
- IQGAP2 (IQ motif containing GTPase activating protein 2)

Genes annotated directly: located in, ISS; IEA (4):
TMEM184A, TMED10, PTPRN2, RAB26

Shown not to apply (1):
- VAMP2 : located in, IDA PMID:16677249

Further genes annotated to more specific terms (223):
ABCA3, ABCC4, ACP3, ACRBP, ADAM10, ADAM8, ADGRG3, AGPAT2, ANO6, ANXA4, ANXA7, AP1M1, APLP2, ARL8A, ATP11A, ATP11B, ATP6AP2, ATP6V0C, ATP6V1D, ATP8A1, ATP8B3, ATP8B4, AZU1, BRI3, BSG,
BST1, BST2, C3AR1, CADPS, CAV1, CAV2, CCDC136, CD109, CD300A, CD33, CD36, CD46, CD47, CD53, CD59, CD63, CD68, CD9, CDC50A, CEACAM1, CEACAM3, CEACAM6, CEACAM8, CFAP65, CHRNB4,
CKAP4, CLCA1, CLEC12A, CLEC4D, CLEC5A, CMTM6, CPNE1, CPNE3, CUZD1, CYB561, CYB5R1, CYBA, CYBB, CYSTM1, DCST1, DCST2, DDOST, DEGS1, DGAT1, DMBT1, DNAJC5, DSC1, DSG1, DSP, DYNLL1,
ENPP4, EQTN, FAM170B, FCAR, FCER1G, FLOT2, FPR2, GAA, GLIPR1, GP2, GPR84, HGSNAT, HLA-H, HMOX2, HYAL3, IRAG2, ITGA2B, ITGAM, ITGAV, ITGB2, ITGB3, IZUMO1, IZUMO3, KCNAB2, KIF1A,
LAIR1, LAMP1, LAMP2, LAMP3, LAMTOR1, LAMTOR2, LAMTOR3, LHFPL2, LILRA3, LILRB2, LPCAT1, LY6G6F, MAGT1, MANBA, MCEMP1, MFGE8, MGAM, MGST1, MLEC, MMP25, MOSPD2, MS4A3, NBEAL2, NCSTN, NDUFC2,
NFAM1, NFASC, NRAS, OLR1, PCDH7, PCSK4, PGRMC1, PHACTR2, PIGR, PKDREJ, PKP1, PLA1A, PLAU, PLAUR, PLD1, PNLIPRP2, PRCP, PSAP, PSEN1, PTPRB, PTPRJ, RAB14, RAB27B, RAB37, RAB3D,
RAB44, RAB5C, RAP1A, RAP1B, RAP2B, RAP2C, RND2, SCAMP1, SELP, SERPINA5, SERPINB12, SIGLEC14, SIRPA, SLC11A1, SLC15A4, SLC17A9, SLC27A2, SLC2A5, SLC30A2, SLC44A2, SLC9A4, SLCO4C1, SNAP23, SNAP25, SNAP29,
SNCA, SPACA1, SPACA3, SPACA4, SPACA6, SPARC, SRI, STBD1, STK10, STOM, STX3, STXBP2, SURF4, SYNGR1, SYT1, SYT2, SYT4, SYT5, SYTL4, TARM1, TBC1D10C, TEKT3, TEX101, TMBIM1, TMC6,
TMCO2, TMED2, TMEM190, TMEM225, TMEM63A, TMEM63B, TMEM95, TMX3, TNFRSF1B, TOM1, TRIP11, TRPM2, TSPAN14, UBR4, USP8, VAMP1, VAPA, VNN1, VPS13B, VPS13C, VPS35L, ZG16, ZPBP
